microRNA set: FAM47DP
Species: Homo sapiens
Database: miEAA, NPInter mature

microRNAs (1):
- hsa-miR-532-3p
